Disease: Bone Marrow Neoplasms
Species: Rattus norvegicus
Database: Rat Genome Database disease ontology annotations
Description: Neoplasms located in the bone marrow. They are differentiated from neoplasms composed of bone marrow cells, such as MULTIPLE MYELOMA. Most bone marrow neoplasms are metastatic.
Identifier: DOID:9002641
Synonyms: bone marrow neoplasm; bone marrow tumor
Parent terms: is a bone marrow disease; is a Hematologic Neoplasms
Child terms with annotated genes: bone marrow cancer (357)
Further genes annotated only to more specific terms: 355
Evidence codes: ISO sequence orthology

Genes annotated directly (2):
- Tp53 (tumor protein p53): disease progression, ISO PMID:24761810
- Csf3 (colony stimulating factor 3): ISO from CTD PMID:20026017
